Pathway: Thyroid Hormone Synthesis
Species: Homo sapiens
Database: PathWhiz, Enrichment Map gene sets
Identifier: PW000693

Genes (9):
- CYBA (cytochrome b-245 alpha chain)
- CYBB (cytochrome b-245 beta chain)
- DUOX1 (dual oxidase 1)
- DUOX2 (dual oxidase 2)
- NOX3 (NADPH oxidase 3)
- NOX4 (NADPH oxidase 4)
- SLC5A5 (solute carrier family 5 member 5)
- TG (thyroglobulin)
- TPO (thyroid peroxidase)
